Organism: Homo sapiens
Source: DoRothEA, low-confidence levels D and E
Confidence scale: A (highest, curated) to E (lowest, predicted from motifs or co-expression)

Confidence E, positive mode of regulation (12):
ACKR3, CEBPA, CSN3, DMRT3, ELOVL7, EYA1, FAM162B, GALNT8, IRX6, LRRN4CL, PLIN1, RIIAD1

Transcription factor: DMRT2 (doublesex and mab-3 related transcription factor 2)
